# neural precursor cell proliferation

Organism: Xenopus laevis
Source: Gene Ontology annotations
Aspect: biological process
Evidence codes: IMP mutant phenotype; ISS sequence or structural similarity

The multiplication or reproduction of neural precursor cells, resulting in the expansion of a cell population. A neural precursor cell is either a nervous system stem cell or a nervous system progenitor cell.

Genes annotated directly (19):
- actn1.L (actinin alpha 1 L homeolog): acts upstream of or within, IMP (occurs in superior colliculus) PMID:25818835
- arl9.L (ARF like GTPase 9 L homeolog): acts upstream of or within, IMP (occurs in superior colliculus) PMID:25818835
- armc8.L (armadillo repeat containing 8 L homeolog): acts upstream of or within, IMP (occurs in superior colliculus) PMID:25818835
- chn1.L (chimerin 1 L homeolog): acts upstream of or within, IMP (occurs in superior colliculus) PMID:25818835
- cpeb1.L (cytoplasmic polyadenylation element binding protein 1 L homeolog): acts upstream of or within, IMP (occurs in superior colliculus) PMID:25818835
- ctdnep1.L (CTD nuclear envelope phosphatase 1 L homeolog): acts upstream of or within, IMP (occurs in superior colliculus) PMID:25818835
- elk4.L (ETS transcription factor ELK4 L homeolog): acts upstream of or within, IMP (occurs in superior colliculus) PMID:25818835
- ephb1.L (EPH receptor B1 L homeolog): acts upstream of or within, IMP (occurs in superior colliculus) PMID:25818835
- fgf2.L (fibroblast growth factor 2 L homeolog): acts upstream of or within, IMP (occurs in superior colliculus) PMID:25818835
- fmr1.L (fragile X messenger ribonucleoprotein 1 L homeolog): acts upstream of or within, IMP (occurs in superior colliculus) PMID:25818835
- fxr1.L (FMR1 autosomal homolog 1 L homeolog): acts upstream of or within, IMP (occurs in superior colliculus) PMID:25818835
- glis2.L (GLIS family zinc finger 2 L homeolog): acts upstream of or within, IMP (occurs in superior colliculus) PMID:25818835
- gstp1.L (glutathione S-transferase pi 1 L homeolog): acts upstream of or within, IMP (occurs in superior colliculus) PMID:25818835
- hat1.L (histone acetyltransferase 1 L homeolog): acts upstream of or within, IMP (occurs in superior colliculus) PMID:25818835
- hspa5.L (heat shock protein family A (Hsp70) member 5 L homeolog): acts upstream of or within, IMP (occurs in superior colliculus) PMID:25818835
- lsm6.L (LSM6 homolog, U6 small nuclear RNA and mRNA degradation associated L homeolog): acts upstream of or within, IMP (occurs in superior colliculus) PMID:25818835
- melk.L (maternal embryonic leucine zipper kinase L homeolog): acts upstream of or within, ISS
- mocs3.L (molybdenum cofactor synthesis 3 L homeolog): acts upstream of or within, IMP (occurs in superior colliculus) PMID:25818835
- prkaca.L (protein kinase, cAMP-dependent, alpha catalytic subunit L homeolog): acts upstream of or within, IMP (occurs in superior colliculus) PMID:25818835

Further genes annotated to more specific terms (1):
- fgf13.L (fibroblast growth factor 13 L homeolog)

Identifier: GO:0061351
Parent terms: is a cell population proliferation
Child terms with annotated genes: neuroblast proliferation (1)
